Organism: Homo sapiens
Source: Human Protein Atlas

Genes (36):
TMX2, CDK5, TMTC3, POMT2, FKTN, KIF2A, TUBG1, DAG1, FKRP, NDE1, CTNNA2, LAMB1, POMGNT1, CRPPA, APC2, KATNB1, RELN, TUBGCP2, CAMSAP1, TP73, POMK, PAFAH1B1, RXYLT1, POMGNT2, CRADD,
MACF1, POMT1, B3GALNT2, EML1, CEP85L, CASP2, TUBA1A, ARX, B4GAT1, LARGE1, DCX

Gene class: Lissencephaly
